Relations of Homo sapiens CISD1 in curated interaction databases, through Pathway Commons

CISD1 interacts with ABCE1 (BioGRID) [PMID 25659154]; AIFM1 (BioGRID) [PMID 34079125]; AKAP1 (BioGRID) [PMID 34079125]; ANXA11 (BioGRID) [PMID 26344197]; ATP2A3 (BioGRID) [PMID 33961781]; ATP5PD (BioGRID) [PMID 26344197]; ATP6V1C1 (BioGRID) [PMID 22939629]; BCAP31 (BioGRID) [PMID 26344197]; CCNF (BioGRID) [PMID 36114006]; CDC42 (BioGRID) [PMID 31871319]; CHCHD2 (BioGRID) [PMID 33961781]; CISD2 (BioGRID) [PMID 33961781]; CLEC16A (BioGRID) [PMID 36538041]; CLTC (BioGRID) [PMID 26344197]; COQ9 (BioGRID) [PMID 27499296]; COX4I1 (BioGRID) [PMID 26344197]; EGLN3 (BioGRID) [PMID 26972000]; EXD2 (BioGRID) [PMID 32877691]; FIS1 (BioGRID) [PMID 32877691]; FKBP8 (BioGRID) [PMID 32877691]; FZR1 (BioGRID) [PMID 33306668]; HNF4A (BIND) [PMID 14988562]; HRAS (IntAct) [PMID 30194290]; HSCB (IntAct/BioGRID) [PMID 28380382]; IFT70B (IntAct/BioGRID) [PMID 27173435].
CISD1 interacts with IMMP2L (IntAct/BioGRID) [PMID 31617661]; KIF14 (BioGRID) [PMID 31586073]; KRAS (IntAct/BioGRID) [PMID 30194290]; MAPT (IntAct) [PMID 35063084]; MARCKS (BioGRID) [PMID 34079125]; MAVS (BioGRID) [PMID 32877691]; MGARP (BioGRID) [PMID 33961781]; MTCH1 (BioGRID) [PMID 32877691]; MTCH2 (BioGRID) [PMID 32877691]; MTX1 (BioGRID) [PMID 22939629]; NDUFA12 (BioGRID) [PMID 26344197]; NDUFA2 (BioGRID) [PMID 26344197]; NDUFA4 (BioGRID) [PMID 27499296]; NR4A2 (IntAct) [PMID 20195357]; NRAS (IntAct/BioGRID) [PMID 30194290]; OCIAD1 (BioGRID) [PMID 27499296, 32877691]; ONECUT1 (BIND) [PMID 14988562]; OPA1 (BioGRID) [PMID 32877691]; OPTN (BioGRID) [PMID 31723608]; PDE2A (BioGRID) [PMID 33087821]; PDLIM7 (BioGRID) [PMID 33961781]; PLEKHA4 (BioGRID) [PMID 31091453]; PPIB (BioGRID) [PMID 26344197]; PRKAB1 (IntAct) [PMID 17353931]; PRKN (BioGRID) [PMID 23068103, 23503661].
CISD1 interacts with PSMD7 (BioGRID) [PMID 26344197]; PTPMT1 (BioGRID) [PMID 27499296]; PXMP2 (BioGRID) [PMID 34079125]; RAB11A (BioGRID) [PMID 35271311]; RAB7A (BioGRID) [PMID 34432599]; RAC2 (BioGRID) [PMID 31871319]; RAC3 (BioGRID) [PMID 31871319]; RHOA (BioGRID) [PMID 31871319]; RHOC (BioGRID) [PMID 31871319]; RHOG (BioGRID) [PMID 31871319]; RHOT2 (BioGRID) [PMID 32877691]; RMDN3 (BioGRID) [PMID 32877691]; RND2 (BioGRID) [PMID 31871319]; RNF2 (BioGRID) [PMID 24457600]; RPL6 (BioGRID) [PMID 22939629]; SDHB (BioGRID) [PMID 26344197]; SH2D3C (IntAct/BioGRID) [PMID 31980649]; SLC25A46 (BioGRID) [PMID 32877691]; SNRPA (BioGRID) [PMID 34133714]; SPRTN (BioGRID) [PMID 33567341]; STX12 (BioGRID) [PMID 26344197]; STX7 (BioGRID) [PMID 26344197]; TECR (BioGRID) [PMID 26344197]; TOMM20 (IntAct/BioGRID) [PMID 29568061]; TOMM40 (BioGRID) [PMID 26344197].
CISD1 interacts with TOMM7 (BioGRID) [PMID 22939629]; TRIM67 (BioGRID) [PMID 36215168]; TRRAP (BioGRID) [PMID 36736316]; TSPO (BioGRID) [PMID 26344197]; VDAC1 (BioGRID) [PMID 26344197]; VDAC2 (BioGRID) [PMID 26344197]; VDAC3 (BioGRID) [PMID 26344197]; VIRMA (BioGRID) [PMID 29507755]; VSIG4 (BioGRID) [PMID 33961781]; WDR45 (BioGRID) [PMID 33961781]; ZRANB1 (BioGRID) [PMID 35944360].